receptor clustering (GO:0043113)
Homo sapiens, miEAA, GO Annotations indirect mature

microRNAs (159):
hsa-let-7b-5p, hsa-miR-1-3p, hsa-miR-103a-3p, hsa-miR-10a-5p, hsa-miR-1224-3p, hsa-miR-1228-5p, hsa-miR-1236-3p, hsa-miR-125a-3p, hsa-miR-1260a, hsa-miR-1260b, hsa-miR-1273h-5p, hsa-miR-1287-5p, hsa-miR-1301-3p, hsa-miR-133a-3p, hsa-miR-134-5p, hsa-miR-139-3p, hsa-miR-146a-5p, hsa-miR-1470, hsa-miR-149-3p, hsa-miR-149-5p, hsa-miR-150-5p, hsa-miR-155-5p, hsa-miR-16-5p, hsa-miR-1827, hsa-miR-1910-3p,
hsa-miR-193b-3p, hsa-miR-196a-5p, hsa-miR-200c-3p, hsa-miR-20a-5p, hsa-miR-2116-3p, hsa-miR-212-5p, hsa-miR-218-5p, hsa-miR-221-3p, hsa-miR-222-3p, hsa-miR-2276-5p, hsa-miR-23a-3p, hsa-miR-23b-3p, hsa-miR-24-3p, hsa-miR-2467-3p, hsa-miR-26b-5p, hsa-miR-30b-3p, hsa-miR-30c-1-3p, hsa-miR-30c-2-3p, hsa-miR-30c-5p, hsa-miR-31-5p, hsa-miR-3122, hsa-miR-3135b, hsa-miR-3189-3p, hsa-miR-324-5p, hsa-miR-331-3p,
hsa-miR-335-5p, hsa-miR-339-5p, hsa-miR-33b-3p, hsa-miR-3612, hsa-miR-3620-3p, hsa-miR-3688-5p, hsa-miR-3689a-3p, hsa-miR-3689b-3p, hsa-miR-3689c, hsa-miR-3692-5p, hsa-miR-378a-3p, hsa-miR-378a-5p, hsa-miR-3912-5p, hsa-miR-3913-5p, hsa-miR-3934-5p, hsa-miR-3937, hsa-miR-3944-5p, hsa-miR-4269, hsa-miR-4281, hsa-miR-4284, hsa-miR-4287, hsa-miR-4323, hsa-miR-4469, hsa-miR-4486, hsa-miR-450a-1-3p,
hsa-miR-4514, hsa-miR-4632-3p, hsa-miR-4641, hsa-miR-4649-5p, hsa-miR-4660, hsa-miR-4667-3p, hsa-miR-4685-3p, hsa-miR-4692, hsa-miR-4704-5p, hsa-miR-4706, hsa-miR-4713-5p, hsa-miR-4728-5p, hsa-miR-4743-5p, hsa-miR-4758-3p, hsa-miR-4764-3p, hsa-miR-4781-5p, hsa-miR-4793-3p, hsa-miR-484, hsa-miR-486-3p, hsa-miR-487a-3p, hsa-miR-487b-3p, hsa-miR-5002-3p, hsa-miR-500b-3p, hsa-miR-504-5p, hsa-miR-5047,
hsa-miR-508-5p, hsa-miR-515-3p, hsa-miR-519d-3p, hsa-miR-519e-3p, hsa-miR-532-3p, hsa-miR-5690, hsa-miR-583, hsa-miR-6089, hsa-miR-615-3p, hsa-miR-640, hsa-miR-642a-5p, hsa-miR-650, hsa-miR-6511a-5p, hsa-miR-6512-3p, hsa-miR-6513-5p, hsa-miR-655-3p, hsa-miR-661, hsa-miR-6715b-5p, hsa-miR-6720-5p, hsa-miR-6721-5p, hsa-miR-6729-5p, hsa-miR-6778-3p, hsa-miR-6779-5p, hsa-miR-6780a-5p, hsa-miR-6785-5p,
hsa-miR-6788-5p, hsa-miR-6790-3p, hsa-miR-6791-3p, hsa-miR-6793-3p, hsa-miR-6799-5p, hsa-miR-6808-5p, hsa-miR-6821-3p, hsa-miR-6825-5p, hsa-miR-6829-3p, hsa-miR-6836-3p, hsa-miR-6849-3p, hsa-miR-6865-3p, hsa-miR-6878-3p, hsa-miR-6883-5p, hsa-miR-6892-3p, hsa-miR-6893-5p, hsa-miR-7-5p, hsa-miR-7106-5p, hsa-miR-7113-3p, hsa-miR-7152-3p, hsa-miR-7155-3p, hsa-miR-744-5p, hsa-miR-764, hsa-miR-766-3p, hsa-miR-766-5p,
hsa-miR-7703, hsa-miR-877-3p, hsa-miR-885-3p, hsa-miR-887-5p, hsa-miR-891a-3p, hsa-miR-92a-3p, hsa-miR-92b-3p, hsa-miR-939-3p, hsa-miR-940
